# layer 5 of PaS

Organism: Mus musculus (genes given as human orthologs)
Source: Harmonizome dataset Allen Brain Atlas Adult Mouse Brain Tissue Gene Expression Profiles
Set type: tissue
Association: gene-tissue associations by differential expression of gene across tissues
Measurement: gene expression by in situ hybridization

High expression (342):
TSLP, RXFP1, BMP8A, IL1RAPL2, WFDC8, TRMT9B, MYBL1, NKAP, XRCC3, CDC25C, CERCAM, KCND1, NUDT19, GNG12, TLE4, TMEM236, KHDRBS3, RIPPLY2, CDH20, CPLX3, GXYLT2, CD34, RPH3AL, LRRC8B, ATP12A,
DEPDC1B, TRIM59, PACS1, IPMK, DPPA2, OR5AR1, HCAR1, NCALD, CCKBR, PRSS45P, CDC25B, SPIB, STC2, MSR1, DOK5, SHOC1, PDLIM1, UBXN2B, COBLL1, ENTPD8, COL5A1, TRPV6, CCN2, IREB2, COX4I2,
CXorf65, TERF2, UMOD, POP4, CRYZL1, PAIP1, MDGA2, SFRP5, UBE2W, G3BP2, PKHD1L1, VKORC1L1, RAI14, BANF2, SYNJ1, KIAA1217, CNOT7, SYNGR1, RNF212, AGBL1, SLC25A45, NLRP6, SLC1A2, SLC14A2, GPI,
RASSF10, TMEM255B, PRRT3, FLJ22184, CRX, DDX19A, CDRT4, MAP3K21, DKK3, HIVEP1, INAVA, DSC3, CAP1, BRD9, MFSD2B, PRRG4, CD44, MBNL2, PCDHB12, TRIB2, EIF4A2, ST3GAL1, KAT14, ZNF729, SAMD7,
CTSG, ASAP1, ZMIZ2, ZBTB33, RGS18, STARD6, VTI1A, MAPK10, HSD17B6, BMP3, SEPTIN7, AGBL4, DHTKD1, NR2F2, CCN1, SLC8A1, GPD2, UBE2I, R3HDM2, GMPR2, PSD3, TINAG, GOSR1, RSF1, CPS1,
FHIP1B, TBC1D24, NR3C1, LOC102723545, UNCX, SYT1, ATP7A, SCO1, ZNF593, PLCH1, THBS4, PPID, HS6ST3, BRINP3, ASH1L, SATB1, B3GALT2, MAPK8, EFNB1, SNCB, PDE4A, MOV10L1, PRSS16, GLI3, PAWR,
IQGAP3, TEKT5, TRPA1, CPE, MTERF2, FERD3L, ZSCAN10, DNAJB8, NR3C2, WNT10A, OR6A2, TMEM44, TENT4A, HOXD13, LIPM, CCL4, TOP2B, OSBPL11, NGF, DHRS1, HDAC4, RNF207, GAL3ST1, SLC30A7, DGLUCY,
NRP1, ADORA1, FBLN2, GPR161, ASXL1, MAN2A1, NEU3, NUDCD3, SLC8B1, SCAI, CD8A, TRHDE, ANKRD29, MYADM, ANKLE2, H2BC18, NOAZFP, NOTUM, CD6, KNSTRN, RELL1, SERPINI1, PRPF4, ARX, PRSS12,
OS9, MRPL11, CCDC27, YKT6, EFHD2, ERBIN, ARHGAP28, MRPL37, KLHL42, RETREG3, TMBIM4, SIRT1, ACKR3, MMP16, ABCA8, GZF1, ACIN1, FEZF2, PPP1R3B, GNPDA1, PTPRE, PGM2, CEMIP, CHMP2B, LYG1,
CIP2A, DLG1, POU4F2, PHC1, IGSF21, NPL, CHSY3, EFNA1, RHBDD3, ABRA, ANGPT1, IER5, NXPH3, PRRG1, PXDN, NUP62, BNIP3L, SDK2, NAA20, IFITM5, CDH18, CARS1, ATP8B2, BAIAP2L2, MSH4,
EFR3A, FAM162B, POU5F2, DSG2, QTMAN, C8orf34, PCDHA7, TCF4, GPCPD1, SNX30, FBXL3, OXR1, EPHA5, IL20RB, ZAN, OR11L1, ZNF655, CORT, CNNM3, POLA2, HP1BP3, NEUROD6, TMEM221, LRRC56, BPIFA2,
H1-6, IL38, SPTBN4, PRKCZ, SLAMF1, BMERB1, IGDCC3, SHISA5, TPK1, FBN2, MAPK1, AP3B2, PCDHB4, PLXNA2, RARG, ADAM10, ARHGAP26, LRRC19, CFAP36, LLPH, RUMY1, TAF9, DIRAS2, TANC2, DMRT2,
HOXC10, SSMEM1, ANKRD17, NMD3, ZAR1, XKR7, SINHCAF, TRIM33, RNASEH2C, KLF5, ANKRD12, GALNT9, KLK7, MCM7, ARFIP2, GGPS1, YBX3, ELOVL7, CNTN3, ADAM17, CDH11, CCNYL1, MAP7D1, OSBPL10, ELL2,
RAB26, SLAMF6, NRAS, ALOXE3, DNM1L, CYP2F1, TMEM167B, HTR1A, PDE1A, RLF, ABTB1, TRDMT1, ELF2, GRAMD1B, BPIFB4, ETV5, KCNIP3

Low expression (322):
CD5L, TBC1D10C, UBE2T, RPP30, LRRC61, DERL3, RIOK1, ADAMTS18, LAT2, PKD2L2, PAPPA2, NEUROG2, TAPBPL, FFAR4, MESD, CDR2, GNG7, LRMDA, SLC67A2, GRID2IP, C16orf54, NAA80, GPX2, GKAP1, FAM209B,
CFAP54, DPM3, VSIG8, CD53, ZFAND2B, MUSK, COL6A6, LMOD2, RAB44, KPNA7, SLC38A10, MIP, ERI1, ZBTB5, RASIP1, METTL21A, UPK3B, ELOF1, CASP8AP2, ENO4, CYTH2, SCARA5, TAFA5, NSUN4, ADGRF5,
NFATC1, ODAD4, HAPSTR1, ASF1B, MAEL, UGT1A4, SHLD1, SMPD2, CDKAL1, MMP7, CST8, OR13C8, ZFP69, RAB37, EFHC2, RMDN2, UPK1B, PIK3R4, TADA2A, DNAJC19, TAS2R60, DNM2, HACL1, TMEM260, ANKFN1,
TAS2R16, SLC25A25, ITPKB, KERA, TXNRD3, ARRDC2, ASB11, ZMPSTE24, TRIP11, CHORDC1, MYCBPAP, SPAG7, H1-3, RTP1, FAM170B, KLHL32, RTN4IP1, MAP3K19, MROH6, GGH, LIPH, LIPT2, UBE2O, CREB3L1, NID2,
CAPN5, SCPEP1, RCBTB2, IGBP1, DNAJB4, HYAL1, SULT1C3, TEX261, EDN2, TMEM171, ZNF521, NXNL2, AKR1B10, ALKBH1, RLBP1, SLC2A3, BMX, DNMT3B, C8G, CCDC51, LRRC66, NRIP2, IL4, POLDIP3, RENBP,
UFSP1, GJA8, PSTPIP1, CCDC177, ASPN, IRX4, TKT, DCLRE1B, MBD4, SRD5A3, TMEM79, PTPN13, PHF6, SPPL2C, PAX2, PSMG2, HOXB6, ZNF462, IL15RA, ADAM28, C5orf46, CDH3, RAG2, CABP2, ART3,
FTMT, CTSK, ZBTB7C, FMNL3, PPP4C, TCF15, LOC101929469, NAT1, OLIG3, DECR1, TREX1, COL9A2, STKLD1, TINAGL1, MMP15, PARP16, VWA3A, TOP3A, AVPR2, LRRC27, MEOX2, CFAP161, TPH1, MRPL19, KLF1,
KIZ, BET1, SFRP2, TRPV1, LANCL3, CCL11, UNC119, PRKD1, YTHDC1, PTBP2, KLHDC8B, GLT6D1, GRPEL2, ZFHX3, SLC51A, TFPI, GPR156, OC90, CEP120, SARDH, RHOC, COA8, PRDM14, KIF26B, C1orf174,
FIG4, SLC35A3, MYH10, WDFY4, DHRS13, GPN3, EPPIN-WFDC6, AP5B1, MTR, PRKCH, LRRC43, LMCD1, NHSL1, IQCJ, GTPBP10, HACD4, TEX36, SMAD2, ART4, TNIP3, GDPD4, P2RY13, ZDHHC19, KCNH2, ACTR5,
TAPBP, PRPS1L1, KCNU1, HEPHL1, EVX1, MRPL13, USP18, TBX2, CYB561D2, OSTC, IFNK, SPTSSA, MYOM3, NDC80, MRGPRX3, CPSF2, FAM221A, NHLRC3, RASSF6, TIGD3, TNFSF13B, MS4A7, UBE2V2, INO80C, SDCBP2,
LYPLAL1, TIMP3, TM9SF4, MTUS2, IFT52, SIX1, QNG1, PIGV, SEMA3D, TRMT10A, TRIM26, NOP9, DET1, HIF3A, ZNF32, GLIPR2, TJP3, AVIL, GJD4, VPS4B, NCF4, AMER1, DCX, OR10Q1, NUBP2,
SLC30A10, TMC4, MCM9, WDR55, CLCA2, GRHL2, C3orf52, SCN10A, FGGY, ALOX5, PPFIA1, CCDC93, TMPRSS5, AGRN, ABT1, GDPGP1, EIF6, TIMM23, PFN4, METTL24, S100A4, POF1B, ELAPOR2, POLR2B, NANP,
C9orf85, TEDC1, TPPP2, PLEKHM3, DENND2C, DNAJC25, BOK, ZNF667, ISL2, ADHFE1, DRC11, ETFDH, GJB5, PPM1N, INTS2, ISCU, PITPNM1, PRDX5, MAPKAP1, ALPG, ZNF217, HAUS4
